# Breast_Cicatiello04_78genes_ER

Organism: Homo sapiens
Source: GeneSigDB
Tissue: Breast
Study organism: Human
Platform: Custom cDNA Array
Source paper: PMID 15171711, Table51

Table 5 List of estrogen-regulated genes which were found unresponsive to serum stimulation in human fibroblasts by cDNA microarray gene expression analysisa aThe expression data from serum-stimulated fibroblasts were from Iyer et al. (1999) (http://genome-www.stanford.edu/serum/). Differential expression data were compared between the two experimental data sets by calculating the Pearson?s correlation coeffic

Genes (57):
ABCE1 ABCG1 ACLY ACTG1 ACTN1 ADCY3 ATP2A3 ATP5MC3 ATP5MG BAG1 CCNG2 CCT3 CEACAM6 CITED2 COPA CPT2 DNTTIP2 DTYMK DUT EIF2S1 EIF4A1 FKBP5 GOT2 GTF3A IGFBP4
IGFBP5 LTF MESD MRPL3 MTM1 MUC1 MYB MYH11 PGAM1 PGM5 PKM PLEKHF2 PMAIP1 PSMD8 PTDSS1 RAP1A RPA3 SERPINA5 SERPINB6 SHMT2 SLC12A2 SLC3A2 SNRPB SNRPE SORD
TMSB10 TPBG TPI1 TSN TUBG1 UNG ZNF33A
